Organism: Mus musculus
Source: Mouse Genome Informatics, Mammalian Phenotype annotations of single-gene genotypes

Genes whose perturbation gives this phenotype (4):
- Bcl2 (B cell leukemia/lymphoma 2): Bcl2<tm1Sjk>/Bcl2<tm1Sjk> PMID:7628407
- Fst (follistatin): Fst<tm1Alsc>/Fst<tm1Alsc> PMID:20032047
- Gclm (glutamate-cysteine ligase, modifier subunit): Gclm<tm1Tjka>/Gclm<tm1Tjka> PMID:26083875
- Kit (Kit proto-oncogene receptor tyrosine kinase): Kit<W-3Bao>/Kit<W-3Bao> PMID:20536544

Further genes annotated to more specific terms (47):
- Patl2 (protein associated with topoisomerase II homolog 2 (yeast))
- Ezhip (EZH inhibitory protein)
- Tm9sf5 (transmembrane 9 superfamily member 5)
- Lin28a (lin-28 homolog A)
- Casp2 (caspase 2)
- Scaper (S phase cyclin A-associated protein in the ER)
- Smad3 (SMAD family member 3)
- Atr (ataxia telangiectasia and Rad3 related)
- Mcm9 (minichromosome maintenance 9 homologous recombination repair factor)
- Amh (anti-Mullerian hormone)
- Rad21l (RAD21-like (S. pombe))
- Cdk2 (cyclin dependent kinase 2)
- Bcl2l1 (BCL2-like 1)
- Sycp2l (synaptonemal complex protein 2-like)
- Elavl2 (ELAV like RNA binding protein 2)
- Lhx8 (LIM homeobox protein 8)
- Fancf (Fanconi anemia, complementation group F)
- Spo11 (SPO11 initiator of meiotic double stranded breaks)
- Prop1 (paired like homeodomain factor 1)
- Foxl2 (forkhead box L2)
- Taf4b (TATA-box binding protein associated factor 4b)
- Gmnc (geminin coiled-coil domain containing)
- Esr1 (estrogen receptor 1 (alpha))
- Mei4 (meiotic double-stranded break formation protein 4)
- Hsf2bp (heat shock transcription factor 2 binding protein)
- Rspo1 (R-spondin 1)
- Safb (scaffold attachment factor B)
- Zc3hc1 (zinc finger, C3HC type 1)
- Tex12 (testis expressed 12)
- Ahr (aryl-hydrocarbon receptor)
- Adrm1 (adhesion regulating molecule 1 26S proteasome ubiquitin receptor)
- Figla (folliculogenesis specific basic helix-loop-helix)
- Bmi1 (Bmi1 proto-oncogene, polycomb ring finger)
- Cpeb3 (cytoplasmic polyadenylation element binding protein 3)
- Top6bl (TOP6B like initiator of meiotic double strand breaks)
- Rec114 (REC114 meiotic recombination protein)
- Smpd3 (sphingomyelin phosphodiesterase 3, neutral)
- Nfe2l2 (nuclear factor, erythroid derived 2, like 2)
- Trp73 (transformation related protein 73)
- Rnf111 (ring finger protein 111)
- Crybb2 (crystallin, beta B2)
- Ankrd31 (ankyrin repeat domain 31)
- Mirc5
- Nemp1 (nuclear envelope integral membrane protein 1)
- Tbpl2 (TATA box binding protein like 2)
- Eef2k (eukaryotic elongation factor-2 kinase)
- Tmco1 (transmembrane and coiled-coil domains 1)

Phenotype: abnormal primordial ovarian follicle morphology
any structural anomaly in the ovarian follicle that is indiscernible to the naked eye and develops into to primary, secondary, and finally mature vesicular follicles
Identifier: MP:0009361
Parent terms: is a abnormal ovarian follicle morphology
Child terms with annotated genes: abnormal primordial ovarian follicle number (49)
